# oxidoreductase activity, acting on paired donors, with incorporation or reduction of molecular oxygen, another compound as one donor, and incorporation of one atom of oxygen

Organism: Sus scrofa
Source: Gene Ontology annotations
Aspect: molecular function
Evidence codes: IEA electronic annotation

Catalysis of an oxidation-reduction (redox) reaction in which hydrogen or electrons are transferred from each of two donors, and one atom of oxygen is incorporated into one donor.

Genes annotated directly (1):
- CYP27A1 (cytochrome P450 family 27 subfamily A member 1): enables, IEA

Further genes annotated to more specific terms (8):
- CMAH (cytidine monophospho-N-acetylneuraminic acid hydroxylase)
- O19074
- MSMO1 (methylsterol monooxygenase 1)
- CH25H (cholesterol 25-hydroxylase)
- FAXDC2 (fatty acid hydroxylase domain containing 2)
- FA2H (fatty acid 2-hydroxylase)
- TYR (tyrosinase)
- TYRP1 (tyrosinase related protein 1)

Identifier: GO:0016716
Parent terms: is a monooxygenase activity; is a oxidoreductase activity, acting on paired donors, with incorporation or reduction of molecular oxygen
Child terms with annotated genes: C-4 methylsterol oxidase activity (3); tyrosinase activity (2); CMP-N-acetylneuraminate monooxygenase activity (2); cholesterol 26-hydroxylase activity (1); fatty acid 2-hydroxylase activity (1)
